Ascites
Homo sapiens, Harmonizome dataset HuGE Navigator Gene-Phenotype Associations

Accumulation of fluid in the peritoneal cavity. (Human Phenotype Ontology, HP_0001541)

Set type: phenotype
Association: gene-phenotype associations by automated GWAS curation
Measurement: genetic association by text-mining

Genes (16):
SCNN1G, ACE, REN, SLC12A3, AQP1, SCNN1B, TLR2, SLC12A1, SCNN1A, NOD2, CYP11B2, VEGFA, CCL2, ADD1, AGT, AQP2
